long-chain (3S)-3-hydroxyacyl-CoA dehydrogenase (NAD+) activity
Homo sapiens, Gene Ontology annotations

Catalysis of the reaction: a long-chain (3S)-3-hydroxy fatty acyl-CoA + NAD+ = a long-chain 3-oxo-fatty acyl-CoA + H+ + NADH. A long-chain fatty acid has an aliphatic tail containing 13 to 22 carbons.

Identifier: GO:0016509
Parent terms: is a (3S)-3-hydroxyacyl-CoA dehydrogenase (NAD+) activity
Aspect: molecular function
Evidence codes: EXP inferred from experiment; IBA biological aspect of ancestor; IDA direct assay; IEA electronic annotation

Genes annotated directly (4):
- EHHADH (enoyl-CoA hydratase and 3-hydroxyacyl CoA dehydrogenase): enables, IDA PMID:15060085; IEA
- HADH (hydroxyacyl-CoA dehydrogenase): enables, IEA
- HADHA (hydroxyacyl-CoA dehydrogenase trifunctional multienzyme complex subunit alpha): enables, EXP PMID:1550553; EXP PMID:8135828; EXP PMID:8163672; IEA; 1 more
- HSD17B10 (hydroxysteroid 17-beta dehydrogenase 10): enables, IEA

Complexes and other annotated entities (1):
- Mitochondrial trifunctional enzyme complex: enables, IDA PMID:29915090
